Organism: Homo sapiens
Source: ChEA3 tissue library, osteoblast
Content: genes co-expressed with the factor in samples of this tissue

Co-expressed genes (300):
PRSS30P, RP11-848G14.2, LYG1, HP1BP3, LTBP3, CNTNAP1, ARPC4-TTLL3, NBEAL2, OSBPL7, TRO, ARHGAP29, PLD2, RP11-603J24.9, C20orf204, MUC1, TNFRSF25, HGFAC, MARCHF6, PLAGL1, POLG2, PLEKHG5, CACNA2D2, NPEPPS, ZNF852, HERC2P2,
SUN1, SLC26A5, GPRASP1, NCBP3, INCA1, LAG3, GTF2IP4, OVGP1, RP11-326C3.16, PHF10, CCDC146, TMEM123, KRTCAP3, RP11-420L9.2, HMGB2P1, RAPGEFL1, GOLGA8O, GOLGA8A, SRRM2, SMARCD3, RP11-434D2.10, C15orf62, SEMA6C, RP11-1319K7.1, RP11-195E2.2,
GTF2I, THOC2, PRPF39, DGKD, TBC1D3P5, SRSF11, LPAR5, GGA3, RP11-411B6.6, MSL1, RPL5P30, TSSK4, MYSM1, PTGIS, FBXO9, KEL, NPR2, SAXO4, RTEL1-TNFRSF6B, MTMR11, NAA16, TBC1D29P, DCAF8, ESRRAP2, AC020915.2,
AC126544.4, RP13-926M18.1, PAN2, MTCO1P5, ADAMTS10, ZNF512B, USP21, USP2, RP4-738P11.4, ABHD17C, C2CD4D, PLXNB1, FBXW2, TEX56P, ASB16, RIMKLB, LSMEM1, MSANTD2, SEC31B, CACNB3, HNRNPDL, RPS20P33, BAZ2A, DAG1, CCDC136,
MLLT6, GDPD3, C4orf17, ADCY6, PPT2, RP11-369J21.13, TGM1, FNBP4, ZBED5, OR7E154P, SPATA25, RBP5, MTMR1, POGZ, PI4KB, PEAR1, DDX17, LDLRAD2, HMGB3P20, DDX5, ZNF251, GTF2IP1, TCAP, LRSAM1, FHDC1,
PKDCC, ZC3H7A, SRRM1, OTUD3, CD27, TEX26, CREBZF, RP4-816N1.8, RP11-1305N21.3, CRYGS, NFRKB, RP4-800G7.3, SON, PI16, MOSMO, MC1R, PNISR, LRRC75B, SEMA4A, CCNL2, RP1-290F12.3, RP11-62J1.3, RP11-488L18.4, EPB41L2, NPR1,
INHCAP, SKOR1, RP11-262D11.2, RP11-382B18.6, MMP28, CCDC39, APLNR, NLGN2, CICP14, RBM5, PPIL2, DYNLRB2, FAIM2, RP11-287D1.3, PGAP3, RP11-244E17.1, ACAP3, TLR5, PPIEL, TMEM245, BCL3, FHL1, AC093838.4, B3GNT8, RP11-793H13.10,
XBP1P1, UBXN4, EML3, B3GNT7, PHB1P9, COLQ, CDKN1B, PIP4K2B, IST1, MASP2, WDR91, PGAP1, SLCO2A1, RBP1, COL8A2, ARHGAP33, SEMA4G, ZDHHC17, CCDC120, TIA1, CH17-8C20.4, BIVM, RP11-480N24.4, AC100821.1, OGA,
ZNF705A, RUNX1, AC000078.5, CTD-2010I16.1, ARHGAP20, THBS2, KRTAP3-1, SLC23A1, RNF38, OR56B4, MED12, PCMTD2, CLSTN3, STIMATE-MUSTN1, GLIS2, SLC27A3, VAMP1, RP3-425C14.6, SUFU, MTHFD1L, SULT1A2, RAF1, NR2F2, TEX14BP, TMEM87A,
PRSS12, EGFL8, AMZ2P1, SLC44A2, ZNF662, ZNF182, CTD-2278I10.6, SPOCK1, FHIP1B, PLCD4, ZNF550, TCF7L2, ZNF418, CD19, FAM209A, CARM1LP, GP1BA, PLA2G4B, C2CD5, HNRNPH1, CLDN24, SLC16A8, SF3B1, LMBR1L, CRAMP1,
ACRBP, VHLL, NKTR, ZNF655, B3GALT4, CPD, ANTXR2, TMEM248, TMEM86B, PLEKHG4, PHKA2, RGL4, TRABD2B, RP11-723O4.3, PDZK1, PRRT1, KMT2B, GBA2, A3GALT2, RBM33, CD164, IL4, WDR6, MMP25, STK36,
ZNF12, FAN1, RP5-1173I20.1, AC007560.1, DKKL1, WBP1L, MVB12B, PIAS1, ABTB2, CRY2, AL365181.1, CXCR5, RUSC1, ADD1, ANXA9, TBC1D10C, PALM, H1-7, RP11-974F13.1, GABRE, ZMYM3, TRIM3, RP11-551L14.7, OR7E162P, RPL21P44

Transcription factor: ZNF266 (zinc finger protein 266)
